# Metabolism: mitochondria: RNA methyltransferase

Organism: Caenorhabditis elegans
Source: WormCat

Genes (3):
Y45F3A.9, metl-17, E02H1.1
